GO term: dCTP diphosphatase activity
Species: Saccharomyces cerevisiae S288C
Database: Gene Ontology annotations
Description: Catalysis of the reaction: dCTP + H2O = dCMP + H+ + diphosphate.
Identifier: GO:0047840
Synonyms: dCTP pyrophosphatase activity
Parent terms: is a nucleoside triphosphate diphosphatase activity
Aspect: molecular function
Evidence codes: IDA direct assay

Genes annotated directly (1):
- HAM1 (nucleoside triphosphate pyrophosphohydrolase HAM1): enables, IDA PMID:22531138
